Organism: Homo sapiens
Source: GenCC gene-disease validity submissions

Genes (1):
- MT-TL1 (mitochondrially encoded tRNA leucine 1 (UUA/G)): supportive (mitochondrial, Orphanet) PMID:22781753

Disease: hypertrophic cardiomyopathy and renal tubular disease due to mitochondrial DNA mutation
Identifier: MONDO:0017933
